tricarboxylic acid transmembrane transport
Gallus gallus, Gene Ontology annotations

The process in which a tricarboxylic acid is transported across a membrane.

Identifier: GO:0035674
Synonyms: tricarboxylic acid membrane transport
Parent terms: is a tricarboxylic acid transport; is a carboxylic acid transmembrane transport
Child terms with annotated genes: mitochondrial tricarboxylic acid transmembrane transport (1)
Aspect: biological process
Evidence codes: IEA electronic annotation

Genes annotated directly (1):
- SLC13A5 (solute carrier family 13 member 5): involved in, IEA

Further genes annotated to more specific terms (1):
- SLC25A1 (solute carrier family 25 member 1)
